Organism: Homo sapiens
Source: MSigDB 2026.2.Hs, GO biological process

Members (72):
- RETN (resistin)
- BMPR1B (bone morphogenetic protein receptor type 1B)
- QSOX2 (quiescin sulfhydryl oxidase 2)
- CCDC182 (coiled-coil domain containing 182)
- EIF2B2 (eukaryotic translation initiation factor 2B subunit beta)
- NRIP1 (nuclear receptor interacting protein 1)
- RAC1 (Rac family small GTPase 1)
- VEGFA (vascular endothelial growth factor A)
- PTPRN (protein tyrosine phosphatase receptor type N)
- LHFPL2 (LHFPL tetraspan subfamily member 2)
- ZFPM2 (zinc finger protein, FOG family member 2)
- CYP19A1 (cytochrome P450 family 19 subfamily A member 1)
- AMHR2 (anti-Mullerian hormone receptor type 2)
- ROBO2 (roundabout guidance receptor 2)
- LHB (luteinizing hormone subunit beta)
- ZFP42 (ZFP42 zinc finger protein)
- NOTCH1 (notch receptor 1)
- MMP19 (matrix metallopeptidase 19)
- AMH (anti-Mullerian hormone)
- INHBA (inhibin subunit beta A)
- NUP107 (nucleoporin 107)
- LHX1 (LIM homeobox 1)
- INSR (insulin receptor)
- CASP2 (caspase 2)
- NR5A1 (nuclear receptor subfamily 5 group A member 1)
- CGA (glycoprotein hormones, alpha polypeptide)
- KIT (KIT proto-oncogene, receptor tyrosine kinase)
- INHBB (inhibin subunit beta B)
- KITLG (KIT ligand)
- GNAS (GNAS complex locus)
- SRD5A1 (steroid 5 alpha-reductase 1)
- SLIT3 (slit guidance ligand 3)
- CTNNA1 (catenin alpha 1)
- EIF2B5 (eukaryotic translation initiation factor 2B subunit epsilon)
- MMP2 (matrix metallopeptidase 2)
- IRF2BPL (interferon regulatory factor 2 binding protein like)
- CEBPB (CCAAT enhancer binding protein beta)
- FSHR (follicle stimulating hormone receptor)
- NPR2 (natriuretic peptide receptor 2)
- FSHB (follicle stimulating hormone subunit beta)
- SMAD4 (SMAD family member 4)
- GDF9 (growth differentiation factor 9)
- ADCYAP1R1 (ADCYAP receptor type I)
- SLIT2 (slit guidance ligand 2)
- TNFAIP6 (TNF alpha induced protein 6)
- TBX3 (T-box transcription factor 3)
- LHCGR (luteinizing hormone/choriogonadotropin receptor)
- NR5A2 (nuclear receptor subfamily 5 group A member 2)
- CASP3 (caspase 3)
- IDH1 (isocitrate dehydrogenase (NADP(+)) 1)
- SRD5A2 (steroid 5 alpha-reductase 2)
- SOD1 (superoxide dismutase 1)
- EIF2B4 (eukaryotic translation initiation factor 2B subunit delta)
- NR2F2 (nuclear receptor subfamily 2 group F member 2)
- HYAL3 (hyaluronidase 3)
- LSM14B (LSM family member 14B)
- EREG (epiregulin)
- MMP14 (matrix metallopeptidase 14)
- RBP4 (retinol binding protein 4)
- ANG (angiogenin)
- NPPC (natriuretic peptide C)
- ZNF830 (zinc finger protein 830)
- STRA6 (signaling receptor and transporter of retinol STRA6)
- ZP3 (zona pellucida glycoprotein 3)
- WT1 (WT1 transcription factor)
- PDGFRA (platelet derived growth factor receptor alpha)
- LRP2 (LDL receptor related protein 2)
- LEP (leptin)
- INHA (inhibin subunit alpha)
- AKAP8 (A-kinase anchoring protein 8)
- TACR3 (tachykinin receptor 3)
- FOXL2 (forkhead box L2)

Set: GOBP_FEMALE_SEX_DIFFERENTIATION
female sex differentiation
Exact source: GO:0046660
